Organism: Homo sapiens
Source: MSigDB 2026.2.Hs, GO biological process

Members (22):
ADCY1, ADCY2, ADCY3, ADCY4, ADCY5, ADCY6, ADCY7, ADCY8, ADCY9, AKT1, CAPN2, GNAS, MTOR, PDPK1, PKN2, PRKACA, PRKACB, PRKACG, PRKAR1A, PRKAR1B, PRKAR2A, PRKAR2B

Gene list: GOBP_VASCULAR_ENDOTHELIAL_CELL_RESPONSE_TO_LAMINAR_FLUID_SHEAR_STRESS
vascular endothelial cell response to laminar fluid shear stress
Exact source: GO:0097700
